Organism: Canis lupus familiaris
Source: Gene Ontology annotations
Aspect: biological process
Evidence codes: IBA biological aspect of ancestor; IEA electronic annotation

Genes annotated directly (1):
- LDAH: involved in, IEA

Genes annotated directly: involved in, IBA; IEA (4):
- CIDEA (cell death inducing DFFA like effector a)
- CIDEB (cell death inducing DFFA like effector b)
- CIDEC (cell death inducing DFFA like effector c)
- LOC102156509 (cell death activator CIDE-B)

GO term: lipid droplet fusion
The process by which a single lipid droplet is created from the fusion of two or more lipid droplets.
Identifier: GO:0160077
Parent terms: is a lipid droplet organization; is a organelle fusion
